microRNA set: cellular response to fluid shear stress
Species: Homo sapiens
Database: miEAA, miRPathDB GO Biological process mature

microRNAs (5):
hsa-miR-214-3p, hsa-miR-135b-5p, hsa-miR-92a-3p, hsa-miR-33b-5p, hsa-miR-135a-5p
